ferulate metabolic process
Aspergillus nidulans FGSC A4, Gene Ontology annotations

The chemical reactions and pathways involving ferulate, (2E)-3-(4-hydroxy-3-methoxyphenyl)prop-2-enoate.

Identifier: GO:0033494
Synonyms: ferulate metabolism
Parent terms: is a phenol-containing compound metabolic process; is a monocarboxylic acid metabolic process; is a olefinic compound metabolic process
Aspect: biological process
Evidence codes: IBA biological aspect of ancestor

Genes annotated directly (1):
- ANIA_07164 (UbiD family decarboxylase): involved in, IBA
